Organism: Homo sapiens
Source: Harmonizome dataset HMDB Metabolites of Enzymes
Set type: metabolite
Association: protein-metabolite associations by manual literature curation
Measurement: association by literature curation

Genes (34):
- SLC27A1 (solute carrier family 27 member 1)
- PNPLA4 (patatin like domain 4, phospholipase and triacylglycerol lipase)
- LIPG (lipase G, endothelial type)
- PNPLA3 (patatin like domain 3, 1-acylglycerol-3-phosphate O-acyltransferase)
- APOC3 (apolipoprotein C3)
- LIPF (lipase F, gastric type)
- LIPE (lipase E, hormone sensitive type)
- MOGAT3 (monoacylglycerol O-acyltransferase 3)
- APOA1 (apolipoprotein A1)
- LIPC (lipase C, hepatic type)
- CPT1B (carnitine palmitoyltransferase 1B)
- PNLIPRP2 (pancreatic lipase related protein 2 (gene/pseudogene))
- PNLIP (pancreatic lipase)
- MTTP (microsomal triglyceride transfer protein)
- MGLL (monoglyceride lipase)
- DGAT1 (diacylglycerol O-acyltransferase 1)
- P4HB (prolyl 4-hydroxylase subunit beta)
- APOA5 (apolipoprotein A5)
- CD36 (CD36 molecule (CD36 blood group))
- PNLIPRP1 (pancreatic lipase related protein 1)
- CPT1A (carnitine palmitoyltransferase 1A)
- APOA4 (apolipoprotein A4)
- MOGAT1 (monoacylglycerol O-acyltransferase 1)
- LPL (lipoprotein lipase)
- MOGAT2 (monoacylglycerol O-acyltransferase 2)
- CEL (carboxyl ester lipase)
- APOE (apolipoprotein E)
- CPT2 (carnitine palmitoyltransferase 2)
- DGAT2 (diacylglycerol O-acyltransferase 2)
- APOB (apolipoprotein B)
- CES1 (carboxylesterase 1)
- CETP (cholesteryl ester transfer protein)
- PLB1 (phospholipase B1)
- LIPA (lipase A, lysosomal acid type)

Gene list: TG(14:0/20:5(5Z,8Z,11Z,14Z,17Z)/20:4(8Z,11Z,14Z,17Z))
Link: http://www.hmdb.ca/metabolites/HMDB42866
